Organism: Mus musculus
Source: miEAA, NPInter mature

microRNAs (14):
mmu-miR-1197-3p, mmu-miR-182-5p, mmu-miR-1928, mmu-miR-199a-5p, mmu-miR-199b-5p, mmu-miR-31-5p, mmu-miR-342-3p, mmu-miR-361-5p, mmu-miR-376c-3p, mmu-miR-382-5p, mmu-miR-452-3p, mmu-miR-582-5p, mmu-miR-6370, mmu-miR-96-5p

microRNA set: NONMMUG004128
